Organism: Homo sapiens
Source: DSigDB
Evidence: approved drug, ChEMBL activity

Targets (4):
- CYP3A4 (cytochrome P450 family 3 subfamily A member 4): Potency 12589.3 nM
- KAT2A (lysine acetyltransferase 2A): Potency 19952.6 nM
- USP1 (ubiquitin specific peptidase 1): Potency 22387.2 nM
- VDR (vitamin D receptor): Potency 44668.4 nM

Compound: Candesartan cilexetil
